GO term: poly(A)-specific ribonuclease activity
Species: Xenopus tropicalis
Database: Gene Ontology annotations
Description: Catalysis of the exonucleolytic cleavage of poly(A) to 5'-AMP.
Identifier: GO:0004535
Synonyms: poly(A)-specific RNase activity
Parent terms: is a 3'-5'-RNA exonuclease activity
Aspect: molecular function
Evidence codes: IBA biological aspect of ancestor; IEA electronic annotation; ISS sequence or structural similarity

Genes annotated directly (6):
- cnot6l (CCR4-NOT transcription complex subunit 6-like): enables, IEA
- cnot7 (CCR4-NOT transcription complex subunit 7): enables, IEA; ISS
- cnot8 (CCR4-NOT transcription complex subunit 8): enables, IEA; IBA
- noct (nocturnin): enables, IEA
- pan2 (poly(A) specific ribonuclease subunit PAN2): enables, IEA | contributes to, IBA
- parn (poly(A)-specific ribonuclease): enables, IEA
